Organism: Homo sapiens
Source: Harmonizome dataset DisGeNET Gene-Phenotype Associations
Set type: phenotype
Association: gene-phenotype associations curated from genetic association studies
Measurement: genetic association by data aggregation from genome-wide association and other genetic association studies

Genes (16):
NSDHL, UGT1A1, MTHFD1, ABCB1, GPT, IFNA1, IFNA13, PRL, FANCC, GSTT1, NT5E, DGUOK, IL2, NDUFS4, MOS, MAPK8IP3

Gene list: Asthenia
Link: https://www.disgenet.org/browser/0/1/0/C0004093
